3' overhang single-stranded DNA endonuclease activity
Saccharomyces cerevisiae S288C, Gene Ontology annotations

Catalysis of the hydrolysis of ester linkages within 3' overhang single-stranded deoxyribonucleic acid by creating internal breaks.

Identifier: GO:1990599
Synonyms: 3' overhang single-stranded DNA endodeoxyribonuclease activity
Parent terms: is a single-stranded DNA endonuclease activity
Aspect: molecular function
Evidence codes: IBA biological aspect of ancestor

Genes annotated directly (1):
- RAD1 (ssDNA endodeoxyribonuclease RAD1): contributes to, IBA
